Organism: Xenopus laevis
Source: Gene Ontology annotations
Aspect: biological process
Evidence codes: IDA direct assay; IEA electronic annotation; IMP mutant phenotype; ISS sequence or structural similarity

Genes annotated directly (20):
- pwwp2b.S (PWWP domain containing 2B S homeolog): acts upstream of or within, IEA
- gja1.L (gap junction protein alpha 1 L homeolog): acts upstream of or within, IMP PMID:30242148
- wnt11b.L (wingless-type MMTV integration site family, member 11B L homeolog): acts upstream of or within, IMP PMID:15857909
- pwwp2a.S (PWWP domain containing 2A S homeolog): acts upstream of or within, IMP PMID:28645917; IEA
- tes.L (testin LIM domain protein L homeolog): acts upstream of or within, IMP PMID:16554046
- hic1.L (hypermethylated in cancer 1 L homeolog): acts upstream of or within, IMP PMID:32502469
- snai1.S (snail family zinc finger 1 S homeolog): acts upstream of or within, IMP PMID:12490555; IEA
- adam11.L (ADAM metallopeptidase domain 11 L homeolog): acts upstream of or within, IMP PMID:37766964
- phactr4.L (phosphatase and actin regulator 4 L homeolog): acts upstream of or within, ISS; IEA
- gdnf.L (glial cell derived neurotrophic factor L homeolog): acts upstream of or within, ISS
- btf3.S (basic transcription factor 3 S homeolog): acts upstream of or within, IMP PMID:30242148
- snai2.S (snail family transcriptional repressor 2 S homeolog): acts upstream of or within, IEA
- snai2.L (snail family transcriptional repressor 2 L homeolog): acts upstream of or within, IDA PMID:12490555; IEA
- elp3.L (elongator acetyltransferase complex subunit 3 L homeolog): acts upstream of or within, IMP PMID:27189455
- tshz1.L (teashirt zinc finger homeobox 1 L homeolog): acts upstream of or within, IMP PMID:16916510
- foxd1.L (forkhead box D1 L homeolog): acts upstream of or within, IMP PMID:10096060
- kmt2d.L (lysine methyltransferase 2D L homeolog): acts upstream of or within, IMP PMID:31813957 | involved in, IMP PMID:31813957
- wnt11.S (Wnt family member 11 S homeolog): acts upstream of or within, IMP PMID:18942153
- phactr4.S (phosphatase and actin regulator 4 S homeolog): acts upstream of or within, ISS; IEA
- pwwp2b.L (PWWP domain containing 2B L homeolog): acts upstream of or within, IEA

Further genes annotated to more specific terms (1):
- sdc4.L (syndecan 4 L homeolog)

GO term: neural crest cell migration
The characteristic movement of cells from the dorsal ridge of the neural tube to a variety of locations in a vertebrate embryo.
Identifier: GO:0001755
Parent terms: is a mesenchymal cell migration; part of neural crest cell development
Child terms with annotated genes: trunk neural crest cell migration (1)
